# skeletal muscle tissue development

Organism: Bos taurus
Source: Gene Ontology annotations
Aspect: biological process
Evidence codes: IBA biological aspect of ancestor; IEA electronic annotation; ISS sequence or structural similarity

The developmental sequence of events leading to the formation of adult skeletal muscle tissue. The main events are: the fusion of myoblasts to form myotubes that increase in size by further fusion to them of myoblasts, the formation of myofibrils within their cytoplasm and the establishment of functional neuromuscular junctions with motor neurons. At this stage they can be regarded as mature muscle fibers.

Genes annotated directly (5):
- MEF2C (myocyte enhancer factor 2C): involved in, ISS
- MYL11 (myosin light chain 11): involved in, IBA; IEA
- MYOD1 (myogenic differentiation 1): involved in, ISS; ISS PMID:14762206
- MYOZ2 (myozenin 2): involved in, IBA; IEA
- ZBTB18 (zinc finger and BTB domain containing 18): involved in, ISS

Genes annotated directly: involved in, IEA (9):
SIX1, CCNT2, VRK3, NPHS1, CFLAR, MYH14, SIX4, POPDC1, VPS54

Genes annotated directly: involved in, IBA (5):
- RTL1 (retrotransposon Gag like 1)
- MSTN (myostatin)
- MSC (musculin)
- FOXP2 (forkhead box P2)
- MYOZ1 (myozenin 1)

Further genes annotated to more specific terms (21):
- ACTN1 (actinin alpha 1)
- PPP3CB (protein phosphatase 3 catalytic subunit beta)
- CAV2 (caveolin 2)
- CHRND (cholinergic receptor nicotinic delta subunit)
- KLHL40 (kelch like family member 40)
- DLL1 (delta like canonical Notch ligand 1)
- BBS5 (Bardet-Biedl syndrome 5)
- ACTA1 (actin alpha 1, skeletal muscle)
- RYR1 (ryanodine receptor 1)
- CNTNAP1 (contactin associated protein 1)
- ACTA2 (actin alpha 2, smooth muscle)
- LOC536229 (paired box protein Pax-7)
- FOXL2 (forkhead box L2)
- PPP3CA (protein phosphatase 3 catalytic subunit alpha)
- MYOG (myogenin)
- MEGF10 (multiple EGF like domains 10)
- MYF5 (myogenic factor 5)
- COL6A1 (collagen type VI alpha 1 chain)
- TCF21 (transcription factor 21)
- MYF6 (myogenic factor 6)
- LEMD2 (LEM domain nuclear envelope protein 2)

Identifier: GO:0007519
Parent terms: is a striated muscle tissue development; part of skeletal muscle organ development
Child terms with annotated genes: extraocular skeletal muscle development (1); branchiomeric skeletal muscle development (2); skeletal muscle cell differentiation (10); skeletal muscle tissue growth (3); skeletal muscle fiber development (10)
